Disease: laryngeal squamous cell carcinoma
Species: Mus musculus
Database: Alliance of Genome Resources disease annotations
Description: A laryngeal carcinoma that has material basis in squamous cells.
Identifier: DOID:2876
Synonyms: epidermoid carcinoma of the larynx; squamous cell carcinoma of larynx
Parent terms: is a squamous cell carcinoma; is a laryngeal carcinoma
Evidence codes: IEA electronic annotation

Associated genes (24):
- Cat (catalase): marker via orthology, IEA based on CAT (Hsa)
- Erbb2 (erb-b2 receptor tyrosine kinase 2): marker via orthology, IEA based on ERBB2 (Hsa)
- Cdc73 (cell division cycle 73, Paf1/RNA polymerase II complex component): marker via orthology, IEA based on CDC73 (Hsa)
- Foxl2 (forkhead box L2): marker via orthology, IEA based on FOXL2 (Hsa)
- Rela (Rela proto-oncogene, NFKB subunit): marker via orthology, IEA based on RELA (Hsa)
- Msh2 (mutS homolog 2): marker via orthology, IEA based on MSH2 (Hsa)
- Cdkn1a (cyclin dependent kinase inhibitor 1A): marker via orthology, IEA based on CDKN1A (Hsa)
- Gpx1 (glutathione peroxidase 1): marker via orthology, IEA based on GPX1 (Hsa) | implicated via orthology, IEA based on GPX1 (Hsa)
- Nat2 (N-acetyltransferase 2 (arylamine N-acetyltransferase)): implicated via orthology, IEA based on NAT2 (Hsa)
- Mir31 (microRNA 31): marker via orthology, IEA based on MIR31 (Hsa)
- Nat3 (N-acetyltransferase 3): implicated via orthology, IEA based on NAT2 (Hsa)
- Erbb3 (erb-b2 receptor tyrosine kinase 3): marker via orthology, IEA based on ERBB3 (Hsa)
- Cttn (cortactin): implicated via orthology, IEA based on CTTN (Hsa)
- Mmp2 (matrix metallopeptidase 2): marker via orthology, IEA based on MMP2 (Hsa)
- Mlh1 (mutL homolog 1): marker via orthology, IEA based on MLH1 (Hsa)
- Xdh (xanthine dehydrogenase): marker via orthology, IEA based on XDH (Hsa)
- Erbb4 (erb-b2 receptor tyrosine kinase 4): marker via orthology, IEA based on ERBB4 (Hsa)
- Ada (adenosine deaminase): marker via orthology, IEA based on ADA (Hsa)
- Plcg1 (phospholipase C, gamma 1): marker via orthology, IEA based on PLCG1 (Hsa)
- Map2k4 (mitogen-activated protein kinase kinase 4): marker via orthology, IEA based on MAP2K4 (Hsa)
- Egfr (epidermal growth factor receptor): marker via orthology, IEA based on EGFR (Hsa)
- Mir136 (microRNA 136): marker via orthology, IEA based on MIR136 (Hsa)
- Nat1 (N-acetyl transferase 1): implicated via orthology, IEA based on NAT2 (Hsa)
- Ptger2 (prostaglandin E receptor 2 (subtype EP2)): marker via orthology, IEA based on PTGER2 (Hsa)
